# negative regulation of pentose-phosphate shunt

Organism: Gallus gallus
Source: Gene Ontology annotations
Aspect: biological process
Evidence codes: IEA electronic annotation

Any process that stops, prevents or reduces the frequency, rate or extent of pentose-phosphate shunt.

Genes annotated directly (1):
- ALDOB (aldolase, fructose-bisphosphate B): involved in, IEA

Identifier: GO:1905856
Parent terms: is a regulation of pentose-phosphate shunt; is a negative regulation of purine nucleotide metabolic process
Regulates: negatively regulates pentose-phosphate shunt
